# PMC10236829-12885 2023 10961 MOESM4 ESM.pdf-5-PGR PGR

Organism: Homo sapiens
Source: Enrichr library Rummagene transcription factors
Set type: gene sets mined from supplementary tables of open-access papers
Resource: https://rummagene.com/

Genes (10):
- BRD2 (bromodomain containing 2)
- CBX5 (chromobox 5)
- CDKN1A (cyclin dependent kinase inhibitor 1A)
- EZR (ezrin)
- FGF8 (fibroblast growth factor 8)
- IGF1 (insulin like growth factor 1)
- KDM5B (lysine demethylase 5B)
- PAX8 (paired box 8)
- STAT5A (signal transducer and activator of transcription 5A)
- TCF4 (transcription factor 4)

Study: PMC10236829
